biotin binding
Xenopus tropicalis, Gene Ontology annotations

Binding to biotin (cis-tetrahydro-2-oxothieno(3,4-d)imidazoline-4-valeric acid), the (+) enantiomer of which is very widely distributed in cells and serves as a carrier in a number of enzymatic beta-carboxylation reactions.

Identifier: GO:0009374
Synonyms: vitamin B7 binding; vitamin H binding
Parent terms: is a vitamin binding; is a monocarboxylic acid binding; is a heterocyclic compound binding; is a sulfur compound binding
Aspect: molecular function
Evidence codes: IBA biological aspect of ancestor; IEA electronic annotation

Genes annotated directly (3):
- avd (avidin): enables, IEA; IBA
- avd.2 (avidin, gene 2): enables, IEA; IBA
- cdhr5 (cadherin related family member 5): enables, IEA
